PMC6616130-Table 5.xlsx-Down Hypomethilated-Only Blood
Homo sapiens, Enrichr library Rummagene signatures

Study: PMC6616130
Set type: gene sets mined from supplementary tables of open-access papers
Resource: https://rummagene.com/

Labelled down (542):
TRIM49D2, FHOD1, HNRNPCL2, ARID5B, LDHB, INSR, PLEKHA7, DOC2A, CNIH1, NIM1K, RNF149, BROX, AFAP1L1, PPP1R9A, PRORP, LINGO3, TMIGD3, NALCN, NISCH, RAI14, RTP1, ITPR3, INPP4B, PRKRA, RPL5,
WAC, FAM81B, NPHP3, MYOZ1, MPDZ, CMYA5, FLRT2, SPPL2B, SNX15, NHLRC1, RERE, DAAM1, MICOS10-NBL1, ADAMTS18, PRR23C, GLT1D1, CCDC32, TTN, SLC1A3, FHIT, SETD1B, GMCL2, FOXN3, CNTN5, SPAG16,
SLC26A4, RNF182, SLMAP, PNLDC1, PTGER4, PLLP, MSRA, MYO10, CASZ1, ARL6, AP3D1, SLC38A6, NDUFA12, PRKCZ, PKD1L2, ARHGEF12, H1-5, FRRS1, TUBGCP6, RTTN, OCSTAMP, AHNAK, SHF, ATP8B4, DDX19B,
UTS2B, STYXL1, CAMTA1, PACSIN2, TGFB1, CTSC, ROMO1, KIFC1, FGGY, GALNT14, GFM2, SPDL1, TJAP1, NEK4, EFNA1, NR2C1, NAA60, ADCY9, UBTD2, EXT1, FDXACB1, MC1R, PRDM2, DIP2A, KIF17,
L3MBTL4, NTM, TMOD3, MASP1, SDCBP2, TNXB, RAPSN, NADK, RAB1A, TRIM51, ANKS1A, RAD51B, PLCD3, ZNF407, DNAAF3, PKP4, HENMT1, ZBTB7A, PPIL3, CRYBG2, GTF2IRD2, PDCD6IP, LY6K, SLC4A8, LMF1,
PKIG, MEAK7, RTRAF, KIF23, ATXN10, NINJ2, SSBP4, NOSTRIN, COPG1, HOOK3, EXOC2, TSPAN3, KIF26A, WIZ, RBL1, RLBP1, PPP6R2, TTBK2, IGHMBP2, ARHGEF7, SERP2, SYNE2, THADA, MOBP, PTPN14,
AUNIP, CEP128, PRR23A, COL4A1, PACRG, CRISP1, ERBB2, FBRS, RUNX2, PXK, ANKRD22, VPS52, LRRFIP1, TRIO, UBXN7, TMEM41A, ARMC10, DLGAP4, PPIL6, ARHGEF10, EXOC3, GASK1A, TFDP1, STAG1, UBR3,
HBD, STAU2, CHN2, CSE1L, SEBOX, PDZRN3, CREB5, PTCHD3, PDE8B, KIF5C, LYN, ITLN2, BCAM, PNOC, ECHDC1, GCLC, CLMP, STK40, PCCA, IVL, SPATA13, CRB2, CPA1, ELL2, HECW1,
HNRNPCL1, SFXN1, SLC4A5, TMEM213, CMC2, UBE2R2, ZFYVE9, ALS2CL, PPP2R2D, MAG, RAC1, B3GLCT, TEN1, ZC3H14, ADAM22, PRR23B, DMKN, ACLY, H2BC1, TOMM20, PIP4K2A, COA8, AHRR, CHTF8, TOP2A,
OR5AK2, CALHM1, SLC38A1, JAK3, IMPDH1, HOOK1, MSI2, MYH11, SETD5, FUZ, MASP2, ARMH1, TOMM70, ANAPC4, TRIM77, DHX37, INTS11, NME8, FIGNL1, SCNN1A, PAIP2, CDC16, RASSF7, SHOC2, COX7A2,
PCID2, EPSTI1, ANKRD11, HSPA4, AMBRA1, EXOC4, MEIG1, IL15, MFHAS1, DBNDD2, CEP55, TNRC6C, MRTFB, FIP1L1, RTN1, GPBAR1, VWF, KLHL29, RPTOR, PARPBP, ATM, ITPR1, ZNF219, SMPD4, SEMA6D,
BRPF3, KIF15, SNRNP35, CLCA1, SLCO3A1, SH3BP2, WDR59, TMEM132D, TRIM64B, PHIP, RANBP2, ABR, WDR1, TRIM49, NDUFB4, HBS1L, SIX3, STK24, NCOA2, GPHN, BCL6, TRIM64, MAP4K4, FNDC11, EI24,
TRIM49B, ITPR2, ZFYVE1, OPCML, ENTPD6, RNF214, PDHX, KLF13, SKIC2, ZNF334, POU6F2, ART3, TUBA4A, IFT80, HNRNPA2B1, GAL3ST3, AP2A2, PTPN9, ITLN1, DHX40, NSUN6, TRIM33, SRGAP1, ANKRD26, TRIM49C,
ABCG2, ARHGAP32, RSPO3, TMIGD1, EML2, LMTK1, HORMAD1, DIS3L, GTF2IRD2B, DCAF5, PRKCE, TFDP3, CAMKK2, NEB, TRIM43B, COTL1, DPH2, FAM151B, MRPL9, UROC1, RNF213, ARMC7, TCF7L2, SDHB, VTI1B,
TEX101, PODXL2, TOP1MT, HSF5, TOM1L1, ERC2, COMT, HNRNPCL4, TRIM43, TRIM49D1, SDHD, TNXA, CYP2U1, IMPACT, MACROD2, MAGI1, PGGT1B, BSPH1, IRF2BP1, ASIC1, DIP2C, FEM1C, USP4, CRYGA, HBB,
CCNL2, EHMT2, TMEM109, DERPC, PDE4B, ATP2B4, XPO5, MON1A, KTN1, KDSR, IL20RA, ORMDL3, OR5AK3P, RB1, CFAP97, AMOTL1, GPR161, CACNA1G, CEP83, SULT1B1, TRAF7, NBL1, ARHGAP22, SLC5A10, TRIM64C,
PTDSS2, USP42, RAI1, SORBS2, ZFP41, ACER2, RAPH1, RANBP17, R3HDM2, GPR160, YIPF4, PRICKLE2, ZFP37, PHTF2, AFAP1, LDLRAD4, FANCC, OSER1, BRMS1, EHHADH, IQCK, ANXA11, LRRC2, PLK2, NPHS2,
USH1C, FFAR4, ST8SIA6, ADAMTS6, CRACDL, UQCRQ, RASA3, PRRC2C, RAD17, ARHGAP28, METTL24, SERINC5, MBOAT7, ILK, MTIF3, PTPN21, PLPP1, ATP5MJ, COQ8A, WBP2, COL11A2, PCDH15, TCHH, CKLF, PRKACA,
P2RX4, WDR17, STOX2, RELL1, RYBP, KCNK18, CDAN1, COQ6, CDK9, SETD1A, U2AF2, CSRP1, HNRNPC, RBM26, NDST1, LIMCH1, CNTN6, PHLPP2, KCNMA1, ZNF418, TARS1, SERPINF2, LRMDA, TLR5, GPX5,
U2SURP, COX7A2P2, CACNA2D1, PAWR, TGFBR2, METTL18, MCOLN2, SDCCAG8, RSPH9, TUBGCP3, ZSCAN21, COL4A2, TBC1D22A, ANK2, TRPC4AP, MYT1, TRAPPC6B, MON2, GMCL1, ABI2, ZFP64, ASCL3, STK36, TAF2, KDM4B,
ADCYAP1, PLK1, GRAMD1C, ME1, KLF11, RNF19A, C2CD4C, ATP11A, GLIPR1, DPYD, GALNT9, CELF2, TRIM51G, SPRY4, ATP9B, CCT5, ABCF1, AGFG1, CELSR1, CETN3, RSL1D1, AARS1, SETD3, SNUPN, IPO13,
CACNA1C, STK38L, GNPTAB, RFX4, SETDB2, UBE2K, MLXIPL, PKNOX2, RSF1, CTRC, MS4A3, CRB1, LYRM7, CACNA1A, PCARE, CRYGN, ZFAND3
